Organism: Rattus norvegicus
Source: Reactome, Enrichment Map gene sets
Note: members projected from human orthologs

Genes (32):
Acan, Agrn, Bcan, Bgn, Comp, Dcn, Dmp1, Dspp, Hapln1, Itga2, Itga2b, Itga7, Itga8, Itga9, Itgav, Itgax, Itgb1, Itgb3, Itgb5, Itgb6, Matn1, Matn3, Matn4, Ncan, Serpine1,
Sparc, Tnc, Tnn, Tnr, Tnxb, Vcan, Vtn

Pathway: ECM proteoglycans
Identifier: R-RNO-3000178.1
